# NONMMUG022793

Organism: Mus musculus
Source: miEAA, NPInter mature

microRNAs (6):
- mmu-miR-186-5p
- mmu-miR-208a-3p
- mmu-miR-290a-5p
- mmu-miR-292a-5p
- mmu-miR-293-5p
- mmu-miR-499-5p
